carbonate dehydratase activity
Drosophila melanogaster, Gene Ontology annotations

Catalysis of the reaction: hydrogencarbonate + H+ = CO2 + H2O.

Identifier: GO:0004089
Synonyms: carbonic anhydrase activity
Parent terms: is a hydro-lyase activity
Aspect: molecular function
Evidence codes: IBA biological aspect of ancestor; IDA direct assay; IEA electronic annotation

Genes annotated directly (5):
- CAH1 (Carbonic anhydrase 1): enables, IDA PMID:22989910; IEA; IBA
- CAH2 (Carbonic anhydrase 2): enables, IDA PMID:22989910; IEA; IBA
- CAHbeta (Carbonic anhydrase beta): enables, IDA PMID:20659325; IDA PMID:22989910; IDA PMID:24852120; IEA
- CARPA (Carbonic anhydrase-related protein A): enables, IEA
- CARPB (Carbonic anhydrase-related protein B): enables, IEA

Genes annotated directly: enables, IEA; IBA (11):
- CAH9 (Carbonic anhydrase 9)
- CAH15 (Carbonic anhydrase 15)
- CAH7 (Carbonic anhydrase 7)
- CAH8 (Carbonic anhydrase 8)
- CAH3 (Carbonic anhydrase 3)
- CAH4 (Carbonic anhydrase 4)
- CAH14 (Carbonic anhydrase 14)
- CAH13 (Carbonic anhydrase 13)
- CAH5 (Carbonic anhydrase 5)
- CAH16 (Carbonic anhydrase 16)
- CAH6 (Carbonic anhydrase 6)
